SMNDC1 HepG2
Homo sapiens, ENCODE eCLIP, as collected in the RBP Gene Set Collection v1.0

Content: genes whose RNA carries reproducible eCLIP peaks of the protein in the named cell line

Bound RNAs (168):
ADD1 AFDN ARFRP1 ASPSCR1 ATG16L1 ATP6V1G2-DDX39B ATXN2L BCAR1 CCDC102B CCDC200 CDK5RAP2 CEP295 CHD3 CLASP1-AS1 CLCN7 COL27A1 CPM CWF19L1 DANCR DDX39B DDX5 DGLUCY DHX38 DNAJC11 EEF1D
EGF EIF1AX FANCA FASN FGFR3 FN1 FNDC3B FTCD FUS GAS5 GCN1 GRM5 GSKIP GTF2A1 HDAC8 HNRNPA2B1 HNRNPH1 KHDC4 KPNA4 LINC00910 MAT2A MCM7 MED24 METTL9 MIR3064
MIR3609 MIR4449 MRPS25 NCAPD2 NELFCD NKTR NOP53 NSD2 NUCLEOLIN OXA1L P4HB PHB2 PLCG1 POLR2H PPP1R8 PRPSAP1 PTPRT PTTG1IP PUM1 PURPL RAB11FIP3 RALGAPA1 RBM3 RECQL4 RNF149
RNU2-16P RNU2-2 RNU2-23P RNU2-27P RNU2-33P RNU2-36P RNU2-37P RNU2-41P RNU2-4P RNU2-51P RNU2-64P RNU2-68P RNU4-1 RNU4ATAC RNU6-1005P RNU6-1141P RNU6-16P RNU6-25P RNU6-271P RNU6-35P RNU6-36P RNU6-378P RNU6-39P RNU6-45P RNU6-463P
RNU6-637P RNU6-9 RNU6ATAC RPL23A RPL7A RUVBL1 SCARNA1 SCARNA10 SCARNA12 SCARNA13 SCARNA14 SCARNA16 SCARNA17 SCARNA2 SCARNA21 SCARNA22 SCARNA4 SCARNA5 SCARNA6 SCARNA7 SCARNA9 SEC14L1 SEMA4C SEPTIN9 SF3B3
SFSWAP SLC16A3 SLC17A9 SLC38A2 SNHG1 SNHG10 SNHG14 SNHG20 SNHG22 SNHG26 SNHG30 SNORA11B SNORA11F SNORA12 SNORA79 SNORD111 SNORD124 SNORD20 SNORD23 SNORD24 SNORD28 SNORD3B-1 SNORD42A SNORD7 SNORD89
SNORD93 SNRNP70 SRSF11 SRSF6 TCF25 TERC TGFBI TIPIN TRRAP TTYH3 U2 UBR4 VEGFA VIL1 WDR6 WDR74 XPO5 ZNF420
